GO term: preribosome binding
Species: Danio rerio
Database: Gene Ontology annotations
Description: Binding to a preribosome.
Identifier: GO:1990275
Parent terms: is a ribonucleoprotein complex binding
Aspect: molecular function
Evidence codes: ISS sequence or structural similarity

Genes annotated directly (1):
- tma16 (translation machinery associated 16 homolog): enables, ISS
